Organism: Homo sapiens
Source: Probes & Drugs

Targets (6):
- ADRA1A (adrenoceptor alpha 1A): biochemical pActivity 7.62
- ADRA1B (adrenoceptor alpha 1B): antagonist; biochemical pActivity 9.8; cellular pActivity 6.25
- ADRA1D (adrenoceptor alpha 1D): biochemical pActivity 7.8
- ADRA2A (adrenoceptor alpha 2A): biochemical pActivity 7.05
- ADRA2B (adrenoceptor alpha 2B): biochemical pActivity 7.05
- ADRA2C (adrenoceptor alpha 2C): biochemical pActivity 7.05

Compound: compound 12 [PMID: 26238322]
